Organism: Mus musculus
Source: Gene Ontology annotations
Aspect: biological process
Further genes annotated only to more specific terms: 686
Evidence codes: IEA electronic annotation

Genes annotated directly (3):
- Slc8a1 (solute carrier family 8 (sodium/calcium exchanger), member 1): involved in, IEA
- Slc8a2 (solute carrier family 8 (sodium/calcium exchanger), member 2): involved in, IEA
- Slc8a3 (solute carrier family 8 (sodium/calcium exchanger), member 3): involved in, IEA

GO term: regulation of system process
Any process that modulates the frequency, rate or extent of a system process, a multicellular organismal process carried out by any of the organs or tissues in an organ system.
Identifier: GO:0044057
Parent terms: is a regulation of multicellular organismal process
Regulates: regulates system process
Child terms with annotated genes: regulation of nervous system process (182); regulation of digestive system process (54); regulation of endocrine process (65); regulation of excretion (10); regulation of respiratory system process (17); regulation of muscle system process (291); regulation of renal system process (25); regulation of transport across blood-brain barrier (1); regulation of blood circulation (289); regulation of collecting lymphatic vessel constriction (2)
